GO term: alpha-1,3-mannosylglycoprotein 2-beta-N-acetylglucosaminyltransferase activity
Species: Xenopus tropicalis
Database: Gene Ontology annotations
Description: Catalysis of the reaction: 3-(alpha-D-mannosyl)-beta-D-mannosyl-R + UDP-N-acetyl-alpha-D-glucosamine = 3-(2-[N-acetyl-beta-D-glucosaminyl]-alpha-D-mannosyl)-beta-D-mannosyl-R + H+ + UDP.
Identifier: GO:0003827
Synonyms: alpha-1,3-mannosylglycoprotein beta-1,2-N-acetylglucosaminyltransferase activity
Parent terms: is a acetylglucosaminyltransferase activity; is a catalytic activity, acting on a glycoprotein
Aspect: molecular function
Evidence codes: IBA biological aspect of ancestor; IEA electronic annotation

Genes annotated directly (1):
- mgat1 (mannosyl (alpha-1,3-)-glycoprotein beta-1,2-N-acetylglucosaminyltransferase): enables, IEA; IBA
